Organism: Homo sapiens
Source: Harmonizome
Gene-disease associations curated from genetic association studies

MAOA (criminal behavior; disease cluster belonging to disease group psych (Genetic Association Database))
SERPINF2 (bleeding tendency; disease cluster belonging to disease group hematological (Genetic Association Database))
CTLA4 (bronchial hyperresponsiveness; disease cluster belonging to disease group immune (Genetic Association Database))
VEGFA (spontaneous preterm delivery.; disease cluster belonging to disease group reproduction (Genetic Association Database))
TRIM21 (anti-ro 52-kd autoantibodies; disease cluster belonging to disease group immune (Genetic Association Database))
EPHX1, HLA-A, HLA-B, HLA-C (carbamazepine; A dibenzoazepine that is 5H-dibenzo[b,f]azepine carrying a carbamoyl substituent at the azepine nitrogen, used as an anticonvulsant. (Chemical Entities of Biological Interest Ontology, CHEBI_3387))
G6PD, SLCO1B1, UGT1A1 (jaundice, neonatal; neonatal jaundice; disease cluster belonging to disease group unknown (Genetic Association Database))
HNMT (histamine n-methyltransferase; disease cluster belonging to disease group normalvariation (Genetic Association Database))
MECP2 (rett syndrome; scoliosis; disease cluster belonging to disease group developmental (Genetic Association Database))
MCOLN1 (mucolipidosis; A lysosomal storage disease that is characterized by a deficiency of the enzyme alpha-N -acetyl neuraminidase (sialidase). (Human Disease Ontology, DOID_3343))
HFE, SRPRB, TF (carbohydrate-deficient transferrin; disease cluster belonging to disease group metabolic (Genetic Association Database))
FBN1, HLA-DPB1, HLA-DQB1, HLA-DRB1, SPARC, TNF (scleroderma; A rheumatic disease and collagen disease that involves the abnormal growth of connective tissue, which supports the skin and internal organs. (Human Disease Ontology, DOID_419))
ABCB1, ABCC1, CYP2D6, CYP3A5 (9-hydroxyrisperidone and risperidone; disease cluster belonging to disease group pharmacogenomic (Genetic Association Database))
AR (kennedy's disease)
NOS1, NOS3 (nitric oxide; A nitrogen oxide which is a free radical, each molecule of which consists of one nitrogen and one oxygen atom. (Chemical Entities of Biological Interest Ontology, CHEBI_16480))
ABCB1, CYP2B6, CYP3A4, CYP3A5 (efavirenz)
CCR5 (polymyalgia rheumatica)
APOE, CETP, LIPC, LPL, PLTP, SCARB1 (hyperlipoproteinemias)
SLC22A12 (hyperuricemia; kidney diseases; disease cluster belonging to disease group renal (Genetic Association Database))
CAPN10 (microvascular function; disease cluster belonging to disease group cardiovascular (Genetic Association Database))
CCR2, CCR5, CX3CR1 (kidney transplant rejection; disease cluster belonging to disease group renal (Genetic Association Database))
FGFR1 (acrocephalosyndactylia; craniofacial dysostosis; craniosynostoses; plagiocephaly, nonsynostotic; disease cluster belonging to disease group unknown (Genetic Association Database))
NPHS1 (ig a nephropathy; A chronic form of glomerulonephritis characterized by deposits of predominantly immunoglobulin A in the mesangial area (glomerular mesangium). Deposits of complement C3 and immunoglobulin G are also often found. Clinical features may progress from asymptomatic hematuria to end-stage kidney disease. (Experimental Factor Ontology, EFO_0004194))
CHRM2 (nicotine addiction; disease cluster belonging to disease group chemdependency (Genetic Association Database))
ABCB1, ABCC2, ABCG2 (telmisartan)
NOS3 (vasodilation; An increase in the internal diameter of blood vessels, especially arterioles or capillaries, usually resulting in a decrease in blood pressure. (Gene Ontology, GO_0042311))
CYP1A2, NAT2 (2-amino-1-methyl-6-phenylimidazo[4,5-b]pyridine)
ANKH (chondrocalcinosis; An arthritis that has_material_basis_in the accumulation of salt crystals located_in joint. (Human Disease Ontology, DOID_1156))
LEP (leptin expression; disease cluster belonging to disease group metabolic (Genetic Association Database))
APOE, NR3C1, SLC6A3 (working memory; Remembrance of information for a few seconds to hours. (Experimental Factor Ontology, EFO_0004335))

Collection: GAD Gene-Disease Associations
